Organism: Mus musculus
Source: Alliance of Genome Resources curated wild-type expression
Aspect: anatomical structure

Genes expressed here (5):
- Hoxd8 (homeobox D8): (TS15, RNA in situ) PMID:11311170
- Pax1 (paired box 1): (TS15, RNA in situ) PMID:7915533
- Hoxc8 (homeobox C8): (TS14, RNA in situ) PMID:7915631; (TS15, RNA in situ) PMID:11311170
- Hoxb8 (homeobox B8): (TS15, RNA in situ) PMID:11311170
- Itga4 (integrin alpha 4): (TS14, RNA in situ) PMID:15366018

Structure: somite 15
Identifier: EMAPA:16445
Parent terms: is a trunk somite; part of trunk paraxial mesenchyme
